# heteromeric SMAD protein complex (GO:0071144)

Organism: Mus musculus
Source: miEAA, GO Annotations indirect mature

microRNAs (56):
mmu-miR-106b-5p, mmu-miR-10a-5p, mmu-miR-10b-5p, mmu-miR-1199-5p, mmu-miR-122-5p, mmu-miR-124-3p, mmu-miR-135a-5p, mmu-miR-136-5p, mmu-miR-140-3p, mmu-miR-140-5p, mmu-miR-146b-5p, mmu-miR-149-5p, mmu-miR-15a-5p, mmu-miR-17-5p, mmu-miR-181a-5p, mmu-miR-1894-5p, mmu-miR-18a-5p, mmu-miR-18b-5p, mmu-miR-199a-3p, mmu-miR-2183, mmu-miR-21a-5p, mmu-miR-223-3p, mmu-miR-23a-3p, mmu-miR-23b-3p, mmu-miR-23b-5p,
mmu-miR-24-2-5p, mmu-miR-24-3p, mmu-miR-26a-5p, mmu-miR-27a-3p, mmu-miR-27b-3p, mmu-miR-298-5p, mmu-miR-3065-5p, mmu-miR-3082-5p, mmu-miR-30a-5p, mmu-miR-30c-5p, mmu-miR-3102-5p, mmu-miR-323-5p, mmu-miR-324-3p, mmu-miR-329-3p, mmu-miR-339-5p, mmu-miR-340-5p, mmu-miR-34c-5p, mmu-miR-362-3p, mmu-miR-431-5p, mmu-miR-434-3p, mmu-miR-466f-3p, mmu-miR-466q, mmu-miR-467f, mmu-miR-497b, mmu-miR-665-3p,
mmu-miR-669c-3p, mmu-miR-669e-5p, mmu-miR-706, mmu-miR-709, mmu-miR-7b-5p, mmu-miR-877-3p
